# bigmax

Organism: Drosophila melanogaster
Source: GTRD 18.06
Method: at least one ChIP-seq meta-cluster of the factor in the promoter, -1000 to +100 bp from the transcription start site

Bound genes (476):
snoRNA:Me28S-U2134a, Ost48, CG15814, Snup, L2HGDH, EMC7, Mpc1, CG10324, Nf-YA, tey, SLIRP1, RpS11, RpL24, snoRNA:Me18S-C1096, CG11357, barc, CG5065, CG30349, Pfdn4, lncRNA:CR43287, CG4496, jp, CG1635, DAAM, tank,
Bka, ocm, Mvl, se, Dph4, mRpL48, Not10, dod, CG5335, AP-1sigma, CG8814, Gfat2, BHD, Spn, mRpS14, Patronin, Ten-a, ProRS-m, mbm, inc, CG7744, CG11779, CG17683, Moca-cyp, Galk,
snoRNA:Psi18S-1275, Hrb27C, corn, CG12877, mRpL52, lncRNA:CR44608, Rm62, Spt7, CG16956, CG30161, CG11562, eIF3e, CG15514, CG34015, mRpS30, lncRNA:iab4, snoRNA:Psi28S-2442a, CG33170, mtSSB, porin, sncRNA:254, betaTub56D, Hecw, eRF3, CG46315,
snoRNA:Psi18S-1295, RpS20, CG11555, msl-2, CG17982, CG8399, asRNA:CR44019, CG3437, Hel89B, CG3552, RagA-B, CG5068, CG6195, hop, mRpL1, CG9304, Oda, exd, cin, CG7601, Cdk12, mor, eIF2Bbeta, Cpr60D, cad,
lqfR, Paf-AHalpha, CG12929, Atf3, Afti, Ptpmeg2, CSN8, TRAM, Tsc1, CG46312, Sf3b3, CG3589, eIF3i, spn-E, RpS3, mgr, RpS5a, plu, inv, Ssrp, RpL37A, Pif1B, mtDNA-helicase, Icmt, mus304,
lncRNA:CR44662, vig, asRNA:CR45804, ATPsyndelta, CG14100, RhoGAP19D, Fdx1, TFAM, Nmda1, lncRNA:CR42719, snoRNA:Psi28S-3305a, CG5541, Gli, Rok, lncRNA:CR44966, eEF1alpha1, Arc1, AspRS, CG7737, CG1265, CG31220, Dlip1, MED19, Iswi, asRNA:CR44962,
Hs2st, CG13928, CycC, lncRNA:CR44888, CG11679, CG11970, SC35, CG4592, snoRNA:Or-CD11a, pix, CG3625, TyrRS-m, mRpS33, CCT7, CG14883, Rab18, CCT8, CG12107, RpS18, mRpL12, CG15728, mir-9378, Apoltp, Tim8, RpL28,
eEF1beta, snoRNA:Psi18S-996, CG8500, Ugalt, prage, CG5611, CG10512, bves, Usp2, FBgn0263740, lncRNA:CR43498, yps, capt, CG13850, snoRNA:Psi28S-3405a, asRNA:CR31514, CG3740, rin, CG42613, CG6321, snoRNA:Me28S-G980, snoRNA:Psi28S-2562, sp3, Psi, Prosbeta6,
Tom70, erm, Ntf-2r, snoRNA:Me18S-C1831, mRpL20, Usp16-45, snoRNA:Or-CD11b, snoRNA:U14:30Ea, Gr47b, EndoGI, CG42553, RpL23A, CG32243, CG42784, snoRNA:Psi28S-3308, RpS9, cpo, CtsF, Bet3, Irbp, CG17816, CG11263, kra, ball, CG7168,
eIF3b, CG2794, CG12974, MTPAP, NaCP60E, CG33303, CG5412, yellow-k, CG34417, mlt, CG1354, Vha68-1, CG33672, sta, CG13531, lncRNA:CR31840, snoRNA:Or-CD8, RpL13, CG3594, Nup93-1, snoRNA:Me28S-U3344a, CG8620, rdgC, snoRNA:Psi18S-1820, Ypel,
btsz, lncRNA:CR44032, MFS18, RpS10b, Tom40, asRNA:CR45305, asRNA:CR45281, fs(1)N, sgll, ana, tzn, Dp, RpL35, FBgn0263755, Hsp60A, CG34012, RpS29, eIF3d1, wcy, eIF4H1, lncRNA:CR30055, CoRest, CG8908, Prp39, CG33177,
lncRNA:CR42794, Adk2, Ubr1, Nf-YB, levy, SkpA, ph-p, fray, lncRNA:CR45809, wmd, GatB, CG12948, nanos, snoRNA:Me28S-A774a, Src64B, ox, Hmt4-20, CG1142, pzg, Sgs3, CG1812, CG9849, asp, asRNA:CR42871, Chchd2,
Tsp5D, CIA30, CG3702, RpS14b, Ugt36A1, Hpf1, wdn, jumu, Clic, CG42353, Acbp1, wech, Tl, CkIIbeta, larp, Socs16D, CG8547, RanGAP, CG6693, CG18507, Top1, mtd, Sp1, C15, Spec2,
p53, snoRNA:Me28S-G3253, FBgn0050456, RpL6, uncNacbeta, Setd3, Gprk2, CG17271, Cmpk, CBP, aru, Dref, Blos2, RpL13A, amon, Sk1, dpr19, CG18128, lncRNA:CR45588, CG2993, RpL23, CROT, Lcp9, Sbds, gw,
RpS19a, snoRNA:Psi18S-1086, SmE, RpL27A, RpL31, CNBP, RpS28b, CG42376, SNF4Agamma, RpS13, Mtl, CG9626, foi, Srp54, RluA-1, FBgn0259700, MESR4, l(1)G0320, dikar, Gmap, CG42304, insc, Mvk, Etl1, CG7565,
CG6424, FBgn0086031, CG32576, snoRNA:Me28S-A774b, Mad, eIF1, CG9135, UQCR-C1, Fsn, FoxK, Hr51, RpS8, snoRNA:Me18S-A425, FBgn0260441, CG34132, LysRS, CG7694, Lpin, snoRNA:Me28S-U2134b, wap, AlaRS, mTor, CkIIalpha, CG10431, eIF5,
RpL22, Polr3D, CG12194, ArgRS-m, Dgkepsilon, CG8206, Cdk4, Aef1, Prp4k, step, lncRNA:CR31044, RpL40, CG43346, Reph, ATPsynE, snoRNA:M, x16, snoRNA:Me28S-C3420a, spn-B, CG17660, snoRNA:Or-CD11c, CG1907, san, CG14829, Piezo,
Shawn, egg, Pif1A, Hexo2, GstO1, mRpS17, Trp1, asRNA:CR46005, Regnase-1, Alg3, CG10165, mex1, GluProRS, OXA1L, PAN3, CG33272, snoRNA:U14:30Eb, CG3698, CG8944, eIF3k, ND-19, PKD, mir-4911, CG5543, CG42854,
CG4884, Mondo, CCHa1-R, bbx, CG4949, Haspin, CG10462, Usp14, PNPase, ix, emei, CG43850, CG4586, tRNA:Ile-AAT-1-9, Vha68-2, anox, Set, CG32263, sktl, squ, RpL41, org-1, RpS24, Srp68, PIG-B,
CG33169
